Organism: Homo sapiens
Source: Enrichr library Rare Diseases AutoRIF ARCHS4 Predictions
Set type: genes associated with a disease
Resource: https://amp.pharm.mssm.edu/geneshot/

Genes (200):
ABCD1 ACP5 ACSL1 ADORA2A AMPD3 ANXA11 AP5B1 AP5Z1 ARAP1 ARHGAP31 BCL3 C1QA C1QC C3AR1 C5AR1 CAPG CCR1 CCR5 CCRL2 CD14 CD163 CD274 CD4 CD40 CD68
CEBPB CH507-9B2.1 CHMP4B CMPK2 CREG1 CSF1R CTSA CTSB CTSD CTSH CTSS CTSZ CXCL16 CYBA CYBB CYTH1 CYTH4 DHX58 DRAM1 EFHD2 EHBP1L1 EHD1 ELF4 ELL EMILIN2
FCGRT FLVCR2 FOLR2 FOSL2 FTL FURIN GAA GAK GBP2 GM2A GNAI2 GPR84 GRAMD1A GRINA GRN HCK HCLS1 HELZ2 HEXB HLA-A HLA-B HLA-E ICAM1 IER3 IFI30
IFI35 IFIH1 IFIT3 IFNGR2 IL10RA IL1RN IL4R IRAK2 IRF5 IRF7 ISY1-RAB43 ITGAX LACTB LAMP1 LAP3 LAPTM5 LGALS9 LGMN LILRB1 LILRB2 LILRB3 LILRB4 LILRB5 LITAF LRP10
LYN MAN2B1 MAP2K3 MAPKAPK2 METRNL MGAT1 MMP19 MMP9 MOB3C MSC MVP MX2 MYO9B N4BP1 NCF2 NFKB1 NFKB2 NFKBIE NINJ1 NIPAL4 NOD2 NPL NUCB1 OAS1 OAS2
OASL OGFR OSCAR PARP10 PARP12 PARP14 PFKFB3 PIK3AP1 PIK3R5 PILRA PIM3 PLAUR PLEKHM2 PLEKHO2 PML PPP1R18 PRKCD PSAP PTPN1 RAB20 RAB35 RAB5C RAB7B RAPGEF1 RELB
RHOG RIPK1 RNF19B RPS6KA1 SBNO2 SECTM1 SIGLEC1 SIGLEC9 SIRPA SLAMF7 SLC15A3 SLC2A6 SLC43A2 SOCS3 SOD2 SPHK1 SPI1 SPSB1 SQOR SRC STAB1 STAT5A STAT6 STK40 STX11
STXBP2 TAP1 TCIRG1 TGFB1 THEMIS2 TICAM1 TLR2 TMBIM1 TMEM127 TNFAIP2 TNFRSF14 TNFRSF1A TNFRSF1B TNIP1 TOM1 TPP1 TRAF1 TRIM25 TYMP TYROBP UNC93B1 VASP VSIG4 ZC3H12A ZNFX1

Gene list: Marburg hemorrhagic fever
